GO term: Roundabout signaling pathway
Species: Homo sapiens
Database: Gene Ontology annotations
Description: The series of molecular signals initiated by a SLIT protein binding to a Roundabout (ROBO) family receptor on the surface of a target cell, and ending with the regulation of a downstream cellular process, e.g. transcription.
Identifier: GO:0035385
Synonyms: ROBO signaling pathway; ROBO/SLIT signaling pathway; Roundabout signalling pathway
Parent terms: is a cell surface receptor signaling pathway
Aspect: biological process
Evidence codes: IC inferred by curator; IDA direct assay; IEA electronic annotation; IMP mutant phenotype

Genes annotated directly (5):
- MYO9B (myosin IXB): involved in, IDA PMID:26529257
- RHOA (ras homolog family member A): involved in, IDA PMID:26529257
- ROBO1 (roundabout guidance receptor 1): involved in, IMP PMID:18829537; IMP PMID:26529257; IEA
- SLIT2 (slit guidance ligand 2): involved in, IC PMID:10102268; IMP PMID:18829537; IEA
- SLIT3 (slit guidance ligand 3): involved in, IMP PMID:18829537; IEA
